Voltage-gated calcium channel pore subunits (CACN)
Drosophila melanogaster, FlyBase gene groups

Identifier: FBgg0000591
Parent terms: subgroup of Voltage-gated calcium channel subunits (CACN-SU)

Members (3):
- Ca-alpha1D (Ca[2+]-channel protein alpha[[1]] subunit D)
- Ca-alpha1T (Ca[2+]-channel protein alpha[[1]] subunit T)
- cac (cacophony)
